iModulon: PydR/RpoS iModulon
Species: Pseudomonas putida KT2440
Database: iModulonDB, dataset precise321
Regulator: PydR
Function: Stationary phase response
Category: Stress
Overlap with the known regulon: precision 17%, recall 100%
Method: independent component analysis of an RNA expression compendium
Expression variance explained: 5.43%

Member genes:
- PP_0086: conserved protein of unknown function [Function unknown]
- ygaU (PP_0258): regulator of murein cross-linking [Function unknown]
- yeaG (PP_0397): protein kinase [Signal transduction mechanisms]
- PP_0679: conserved exported protein of unknown function [Function unknown]
- ycaC-I (PP_0711): putative hydrolase [Secondary metabolites biosynthesis, transport, and catabolism]
- PP_1121: OmpA family protein [Cell wall/membrane/envelope biogenesis]
- PP_1122: OmpA family protein [Cell wall/membrane/envelope biogenesis]
- PP_1726: ABC transporter, periplasmic binding protein [Inorganic ion transport and metabolism]
- rmf (PP_5502): ribosome modulation factor [Translation, ribosomal structure and biogenesis]
- PP_2292: conserved protein of unknown function
- PP_2422: conserved protein of unknown function [Function unknown]
- PP_5525: conserved exported protein of unknown function
- PP_2853: conserved exported protein of unknown function [Cell wall/membrane/envelope biogenesis]
- PP_5540: conserved protein of unknown function
- PP_3145: conserved protein of unknown function [Function unknown]
- PP_3558: putative Amino acid transporter, periplasmic amino acid-binding protein [Amino acid transport and metabolism]
- PP_3611: conserved exported protein of unknown function
- katG (PP_3668): Catalase-peroxidase [Inorganic ion transport and metabolism]
- icd (PP_4011): isocitrate dehydrogenase, NADP(+)-specific [Energy production and conversion]
- cpo (PP_4021): non-heme chloroperoxidase [Lipid transport and metabolism]
- hyuC (PP_4034): N-carbamoyl-beta-alanine amidohydrolase/allantoine amidohydrolase 2 [Amino acid transport and metabolism]
- pydP (PP_4035): putative PydP transporter, NCS1 nucleoside transporter family [Nucleotide transport and metabolism]
- pydB (PP_4036): D-hydantoinase/dihydropyrimidinase [Nucleotide transport and metabolism]
- pydX (PP_4037): NADP-dependent dihydropyrimidine dehydrogenase subunit [Energy production and conversion]
- pydA (PP_4038): NADP-dependent dihydropyrimidine dehydrogenase subunit PreA [Energy production and conversion]
- PP_4054: conserved protein of unknown function [Function unknown]
- chrR (PP_4138): Chromate reductase [Function unknown]
- PP_4593: conserved protein of unknown function [Function unknown]
- PP_4851: Phosphate starvation-inducible protein, PSIF [Function unknown]
- PP_5365: putative fatty acid methyltransferase [Coenzyme transport and metabolism]
